Therapeutic Target Database, literature-reported target

Drugs by highest clinical status
Investigative: ISIS 138649; ISIS 138647; ISIS 138616; ISIS 138678; ISIS 138612; ISIS 138648; ISIS 138613

Function: Cleaves naturally occurring long dsRNAs and short hairpin pre-microRNAs (miRNA) into fragments of twenty-one to twenty-three nucleotides with 3' overhang of two nucleotides, producing respectively short interfering RNAs (siRNA) and mature microRNAs. SiRNAs and miRNAs serve as guide to direct the RNA-induced silencing complex (RISC) to complementary RNAs to degrade them or prevent their translation. Gene silencing mediated by siRNAs, also called RNA interference, controls the elimination of transcripts from mobile and repetitive DNA elements of the genome but also the degradation of exogenous RNA of viral origin for instance. The miRNA pathway on the other side is a mean to specifically regulate the expression of target genes. Double-stranded RNA (dsRNA) endoribonuclease playing a central role in short dsRNA-mediated post-transcriptional gene silencing.
EC number: EC 3.1.26.3
Class: mRNA target
Synonyms: KIAA0928 (mRNA); Helicase with RNase motif (mRNA); Helicase MOI (mRNA); HERNA (mRNA); Endoribonuclease Dicer (mRNA); DICER (mRNA)
Gene: DICER1
Target: Helicase-moi messenger RNA (DICER1 mRNA)
